increased urine bicarbonate level
Mus musculus, Mouse Genome Informatics, Mammalian Phenotype annotations of single-gene genotypes

an increased amount of bicarbonate in the urine compared to the normal state

Identifier: MP:0011462
Synonyms: bicarbonaturia
Parent terms: is a abnormal urine bicarbonate level

Genes whose perturbation gives this phenotype (3):
- Nos1 (nitric oxide synthase 1, neuronal): Nos1<tm1Plh>/Nos1<tm1Plh> PMID:10966931
- Scnn1g (sodium channel, nonvoltage-gated 1 gamma): Scnn1g<tm1Bhk>/Scnn1g<tm1Bhk> PMID:9788978
- Slc4a5 (solute carrier family 4, sodium bicarbonate cotransporter, member 5): Slc4a5<tm1.1Boet>/Slc4a5<tm1.1Boet> PMID:22082831
